Neophocaena asiaeorientalis: curated Gene Ontology annotations
Source: UniProt-GOA
Evidence codes: ISS sequence or structural similarity

response to insulin (biological process, GO:0032868)
- G8DLG3 (Leptin): involved in, ISS
